Organism: Homo sapiens
Source: Harmonizome dataset GeneRIF Biological Term Annotations
Set type: biological term
Association: gene-biological term associations from literature-supported statements describing functions of genes
Measurement: association by literature curation

Genes (493):
ABCA1, ABCC8, ABL1, ACBD3, ACSL3, ACTN3, ACVRL1, ACYP2, ADAMTS1, ADGRG6, ADIPOQ, ADORA1, ADORA2A, AGO2, AGRN, AGT, AICDA, AKR1B10, AKT1, ALOX5, ANG, ANGPT4, ANGPTL4, ANP32E, ANXA6,
APEX1, APLP2, APOA1, APOA2, APOB, APOE, APP, AQP4, ARC, AREG, ARF6, ARHGAP35, ARHGEF7, ARNT, ARPC2, ARTN, ATF2, ATF6, ATM, AZGP1, B2M, BAD, BAG3, BAK1, BANF1,
BCL2, BDNF, BEST1, BGN, BLM, BMP2, BMP7, BMS1, BSCL2, BST2, C3, CADM3, CALCA, CALCRL, CASP3, CAV3, CCL2, CCP110, CCR5, CD14, CD151, CD24, CD34, CD40LG, CD44,
CD9, CDH23, CEACAM5, CEBPB, CECR7, CENPA, CERS5, CETN2, CFB, CFH, CHEK2, CHRNA6, CHRNB2, CHRNB3, CLASP1, CLDN1, CLEC1A, CLIP1, COL17A1, COL25A1, COL6A3, COTL1, CP, CPAP, CR2,
CRADD, CREB1, CRKL, CRP, CRTC1, CRTC2, CRTC3, CRYAB, CRYGB, CRYGD, CSF2RB, CSK, CST3, CSTB, CTNNA1, CTNNB1, CTNS, CTSA, CTSB, CTSC, CTSK, CTSS, CUL7, CUL9, CXCL12,
CXCR4, CYP17A1, CYP26A1, CYP2B6, CYP2C9, CYP2D6, CYP3A4, CYP3A5, CYSLTR2, DCTN1, DISC1, DLAT, DLD, DLG1, DLL1, DLL4, DMC1, DMD, DNAJB1, DNAJB11, DNAJC14, DPP4, DRD1, DYNLL1, DYSF,
E2F1, EGFR, EIF3G, ELSPBP1, ENG, EP300, EPAS1, EPCAM, EPHA10, EPM2A, EPS8, ESF1, ESR1, ESR2, EXO1, EZH2, EZR, F10, F2, F2R, F3, FAAP24, FADD, FAS, FBXO3,
FECH, FEN1, FGF9, FHL3, FLNA, FLNC, FLT1, FMOD, FMR1, FN1, FOXJ1, FTL, FUS, FXN, FYB1, GBF1, GET3, GFRA3, GH1, GJA1, GJB1, GJD3, GNB2, GNB3, GOLGA4,
GP1BA, GPC1, GRB2, GSN, GSR, GSS, GSTP1, GSTT1, GYPA, HAPLN1, HBA2, HEY2, HGF, HIF1A, HIPK2, HLA-A, HLA-B, HLA-DQA1, HLA-DQB1, HLA-DRB1, HLA-G, HMGN3, HNF1A, HNRNPA1, HRAS,
HSP90AA1, HSPA1A, HSPA4, HSPA5, HSPA6, HSPB1, HSPB8, HSPE1, HSPH1, IAPP, IFI27, IGF1, IGF1R, IGFBP2, IGHA1, IL10, IL10RA, IL13, IL15RA, IL1A, IL2RA, IL3, IL33, IL7R, INHBA,
INS, INSR, IRAK4, ISL1, ITGA2B, ITGB1, ITGB3, ITM2B, JAM3, JUN, KCNE2, KCNH2, KCNJ11, KCNJ8, KLKB1, KMT2A, KRT10, LALBA, LAMP1, LAMP2, LANCL1, LDB1, LDLR, LEP, LEPR,
LGALS1, LHCGR, LMO2, LPIN1, LPIN2, LPIN3, LPL, LTF, LYL1, MAGI1, MAML2, MAPK1, MAPK14, MAPK3, MAPK8, MAPT, MAST2, MBNL1, MCMBP, MED25, MFGE8, MIDEAS, MIR146B, MIR30A, MPO,
MPZ, MSH2, MSH5, MSH6, MT1A, MTHFR, MUC4, MUC5B, MX1, MYB, MYC, MYD88, MYH9, MYO6, MZF1, NAIP, NCK1, NEDD9, NF1, NFKB1, NHERF1, NME1, NOS3, NOTCH1, NPPB,
NPY, NQO1, NR3C1, NRGN, NUPR1, OLR1, OPLAH, OPTN, ORAI1, P4HB, PAK4, PARK7, PCSK9, PDGFB, PDGFRA, PDHA1, PDHX, PDIA2, PEX19, PEX26, PI4KB, PIDD1, PIF1, PIK3C3, PIP,
PIPSL, PITX2, PKD1L3, PLEK, PLG, PLOD2, PML, PODXL, POMP, PPARG, PPIB, PPP1CA, PRKAA1, PRKCB, PRKCG, PRKDC, PRKN, PRKRA, PRL, PRLR, PRNP, PTGS1, PTGS2, RAB11A, RAB11FIP5,
RAB5A, RAC1, RAD21, RAD52, RAD9A, RAF1, RAMP1, RAN, RANBP1, RANGAP1, RBBP7, RGS14, RNF146, RNF2, RPA1, RYR1, S100A13, S100A4, S100A8, S100A9, SAA4, SAFB, SATB1, SEL1L, SEMA3A,
SEMA3D, SEMA3F, SEPTIN12, SERPINA1, SERPINA5, SERPINF1, SET, SETX, SFTPA2, SHH, SIRT1, SKA1, SKA2, SKA3, SKAP1, SLC18A2, SLC22A5, SLC3A2, SLC4A1, SLC6A3, SMAD4, SMC3, SMYD3, SNAP25, SNCA,
SNCB, SOD1, SOD2, SOD3, SP1, SP3, SPP1, SRA1, SRSF1, SS18, STAT5B, STC1, STIM1, STING1, SUPV3L1, SYK, TAF12, TAF4, TAL1, TAPBP, TAS2R1, TCAP, TCF7L2, TELO2, TERT,
TF, TFR2, TFRC, TGFB1, THBS1, TIAL1, TIMP2, TIMP3, TLR3, TNF, TNFRSF10B, TNFSF10, TNFSF11, TNNT2, TNS1, TOP2A, TP53, TRMT61B, TSN, TTI1, TTN, TTR, TYMS, UCK1, UMOD,
USH1C, VAPB, VCAN, VCL, VDAC1, VDR, VEGFA, VIM, VWF, WASF2, WNT1, WT1, XPC, XPO5, XRCC1, XRN2, YBX3, YWHAQ

Gene list: formed
